Organism: Saccharomyces cerevisiae S288C
Source: Alliance of Genome Resources disease annotations
Evidence codes: IEA electronic annotation

Associated genes (1):
- MXR2 (peptide-methionine (R)-S-oxide reductase): implicated via orthology, IEA based on MSRB3 (Hsa), Msrb3 (Mmu)

Disease: autosomal recessive nonsyndromic deafness 74
An autosomal recessive nonsyndromic deafness that has material basis in mutation in the MSRB3 gene on chromosome 12q14.
Identifier: DOID:0110523
Synonyms: autosomal recessive deafness 74; AUTOSOMAL RECESSIVE NONSYNDROMIC HEARING LOSS 74; DFNB74; MSRB3-RELATED CONDITION
Parent terms: is a autosomal recessive nonsyndromic deafness
